microRNA set: RP11-519G16.2
Species: Homo sapiens
Database: miEAA, NPInter mature

microRNAs (4):
hsa-miR-4430, hsa-miR-660-3p, hsa-miR-143-3p, hsa-miR-1304-3p
